normal phosphorylation of RNA polymerase II C-terminal domain serine 5 residues during nitrogen starvation
Schizosaccharomyces pombe, PomBase single-locus phenotype annotations

A cellular process phenotype in which the phosphorylation of the serine residue at position 5 within one or more copies of the heptapeptide repeat (YSPTSPS) of the C-terminal domain of RNA polymerase II normal (i.e. indistinguishable from wild type) when the cell is subject to nitrogen starvation.

Identifier: FYPO:0005037
Synonyms: decreased phosphorylation of RNA polymerase II C-terminal domain serine 5 residues during nitrogen deprivation; decreased phosphorylation of RNA polymerase II CTD serine 5 residues during nitrogen depletion; reduced phosphorylation of RNA polymerase II C-terminal domain serine 5 residues during nitrogen starvation
Parent terms: is a normal protein phosphorylation during nitrogen starvation

Genes whose perturbation gives this phenotype (1):
- lsg1 (Lsk1 complex gamma subunit lsg1): lsg1delta (deletion, Western blot assay) PMID:22144909
